# negative regulation of aconitate hydratase activity (GO:1904233)

Organism: Homo sapiens
Source: miEAA, GO Annotations mature

microRNAs (1):
hsa-miR-210-3p
